Gene set: Human adenovirus 16 maturation protein IVA2 (gene: IVa2)
Species: Homo sapiens
Database: Enrichr library Virus-Host PPI P-HIPSTer 2020
Set type: human proteins that interact, or are predicted to interact, with a virus or viral protein
Resource: http://phipster.org/

Genes (61):
- ABCA1 (ATP binding cassette subfamily A member 1)
- ABCA10 (ATP binding cassette subfamily A member 10)
- ABCA12 (ATP binding cassette subfamily A member 12)
- ABCA5 (ATP binding cassette subfamily A member 5)
- ABCA6 (ATP binding cassette subfamily A member 6)
- ABCA7 (ATP binding cassette subfamily A member 7)
- ABCA8 (ATP binding cassette subfamily A member 8)
- ABCA9 (ATP binding cassette subfamily A member 9)
- ABCB10 (ATP binding cassette subfamily B member 10)
- ABCB11 (ATP binding cassette subfamily B member 11)
- ABCB4 (ATP binding cassette subfamily B member 4)
- ABCB5 (ATP binding cassette subfamily B member 5)
- ABCB6 (ATP binding cassette subfamily B member 6 (LAN blood group))
- ABCB8 (ATP binding cassette subfamily B member 8)
- ABCB9 (ATP binding cassette subfamily B member 9)
- ABCC10 (ATP binding cassette subfamily C member 10)
- ABCC11 (ATP binding cassette subfamily C member 11)
- ABCC12 (ATP binding cassette subfamily C member 12)
- ABCC2 (ATP binding cassette subfamily C member 2)
- ABCC3 (ATP binding cassette subfamily C member 3)
- ABCC4 (ATP binding cassette subfamily C member 4 (PEL blood group))
- ABCC5 (ATP binding cassette subfamily C member 5)
- ABCC6 (ATP binding cassette subfamily C member 6)
- ABCC8 (ATP binding cassette subfamily C member 8)
- ABCC9 (ATP binding cassette subfamily C member 9)
- ABCD2 (ATP binding cassette subfamily D member 2)
- ABCD4 (ATP binding cassette subfamily D member 4)
- ABCE1 (ATP binding cassette subfamily E member 1)
- ABCG4 (ATP binding cassette subfamily G member 4)
- ABCG5 (ATP binding cassette subfamily G member 5)
- ABCG8 (ATP binding cassette subfamily G member 8)
- ARHGEF4 (Rho guanine nucleotide exchange factor 4)
- ATM (ATM serine/threonine kinase)
- BRCA1 (BRCA1 DNA repair associated)
- CFTR (CF transmembrane conductance regulator)
- CSNK2A1 (casein kinase 2 alpha 1)
- CTNNB1 (catenin beta 1)
- ESR1 (estrogen receptor 1)
- EZR (ezrin)
- FN1 (fibronectin 1)
- GRB2 (growth factor receptor bound protein 2)
- ISG15 (ISG15 ubiquitin like modifier)
- MSH2 (mutS homolog 2)
- MSN (moesin)
- OPA1 (OPA1 mitochondrial dynamin like GTPase)
- PLS3 (plastin 3)
- RAD23B (RAD23 nucleotide excision repair protein B)
- SRC (SRC proto-oncogene, non-receptor tyrosine kinase)
- STAT1 (signal transducer and activator of transcription 1)
- STAT3 (signal transducer and activator of transcription 3)
- SUMO1 (small ubiquitin like modifier 1)
- SUMO2 (small ubiquitin like modifier 2)
- TAP1 (transporter 1, ATP binding cassette subfamily B member)
- TAP2 (transporter 2, ATP binding cassette subfamily B member)
- TERF2 (telomeric repeat binding factor 2)
- TK1 (thymidine kinase 1)
- TRIB3 (tribbles pseudokinase 3)
- UBB (ubiquitin B)
- UBC (ubiquitin C)
- UBD (ubiquitin like modifier D)
- VCP (valosin containing protein)
